Organism: Saccharomyces cerevisiae
Source: YeastEnrichr library WikiPathways 2018
Set type: genes taking part in a curated pathway

Genes (18):
- CDC19 (pyruvate kinase CDC19)
- ENO1 (phosphopyruvate hydratase ENO1)
- ENO2 (phosphopyruvate hydratase ENO2)
- ERR1 (phosphopyruvate hydratase ERR1)
- ERR2 (phosphopyruvate hydratase ERR2)
- ERR3 (phosphopyruvate hydratase ERR3)
- FBA1 (fructose-bisphosphate aldolase FBA1)
- GPM1 (phosphoglycerate mutase GPM1)
- GPM3 (phosphoglycerate mutase family protein GPM3)
- PFK1 (6-phosphofructokinase subunit alpha)
- PFK2 (6-phosphofructokinase subunit beta)
- PGI1 (glucose-6-phosphate isomerase)
- PGK1 (phosphoglycerate kinase)
- PYK2 (pyruvate kinase PYK2)
- TDH1 (glyceraldehyde-3-phosphate dehydrogenase (phosphorylating) TDH1)
- TDH2 (glyceraldehyde-3-phosphate dehydrogenase (phosphorylating) TDH2)
- TDH3 (glyceraldehyde-3-phosphate dehydrogenase (phosphorylating) TDH3)
- TPI1 (triose-phosphate isomerase TPI1)

Gene set: Glycolysis WP253
